snRNA binding
Dictyostelium discoideum, Gene Ontology annotations

Binding to a small nuclear RNA (snRNA).

Identifier: GO:0017069
Synonyms: small nuclear RNA binding
Parent terms: is a RNA binding
Child terms with annotated genes: U6 snRNA binding (8); U1 snRNA binding (3); U2 snRNA binding (5); U4 snRNA binding (1); U5 snRNA binding (2); U12 snRNA binding (1); U7 snRNA binding (2)
Aspect: molecular function
Evidence codes: IBA biological aspect of ancestor; IDA direct assay

Genes annotated directly (3):
- DDB_G0267954 (hypothetical protein): enables, IBA
- DDB_G0269284 (hypothetical protein): enables, IDA PMID:27997579
- DDB_G0275089 (hypothetical protein): enables, IBA

Further genes annotated to more specific terms (20):
cwc2, DDB_G0270344, DDB_G0270734, DDB_G0271014, DDB_G0274995, DDB_G0275859, DDB_G0289453, DDB_G0290649, DDB_G0291015, DDB_G0291836, eftud2, lsm2, lsm4, prpf4, prpf8, sf3b3, snrp70, snrpA1, snrpB2, snrpC
